GO term: coated vesicle
Species: Drosophila melanogaster
Database: Gene Ontology annotations
Description: Small membrane-bounded organelle formed by pinching off of a coated region of membrane. Some coats are made of clathrin, whereas others are made from other proteins.
Identifier: GO:0030135
Parent terms: is a cytoplasmic vesicle
Child terms with annotated genes: COPII-coated ER to Golgi transport vesicle (31); clathrin-coated vesicle (44); COPI-coated vesicle (9); coated vesicle membrane (41)
Aspect: cellular component
Evidence codes: IDA direct assay

Genes annotated directly (1):
- yl (yolkless): located in, IDA PMID:15955846

Further genes annotated to more specific terms (82):
Ack, Afti, alphaCOP, AP-1-2beta, AP-1gamma, AP-1mu, AP-1sigma, AP-2alpha, AP-2mu, AP-2sigma, Arf1, aux, bai, beta'COP, betaCOP, BicD, CG18659, CG31787, CG3500, CG4230, CG4293, CG5510, CG5946, CG5969, CG7011,
CG8176, CG9132, CG9308, Chc, CHOp24, Clc, cni, cnir, deltaCOP, dock, eca, epsilonCOP, ergic53, g, gammaCOP, Gga, Hip1, lap, Lerp, loj, lqf, lqfR, lt, Membrin, opm,
p115, p24-1, p24-2, PAPLA1, Rab11, Rab8, Rab9D, Rab9Db, Rab9E, Rab9Fa, Rab9Fb, RabX2, rb, rgn, Sar1, SCAP, Sec13, Sec16, Sec22, Sec23, Sec24AB, Sec24CD, Sec31, Sec5, sp3,
stnB, syd, VAChT, Vps16B, Vti1a, Yif1, zetaCOP
